# MXD4 (MAX dimerization protein 4)

Organism: Homo sapiens
Source: ChEA3, Enrichr query co-occurrence library
Content: the 300 genes that most often appear with the factor in gene lists submitted for enrichment analysis

Co-occurring genes (299):
ITM2C, TXNIP, DDIT4, NCOA3, CTDSP2, BHLHE40, KLHL24, YPEL3, PIK3IP1, BTG2, CDKN1A, BTG1, ID2, EGR1, FOS, NDRG1, PDCD4, TSC22D3, PXDN, JUN, CALCOCO1, RHOB, LRIG1, SGK1, TP53INP1,
ID3, CITED2, SESN1, SOX4, CCNG2, DUSP12, PRNP, ABCA1, YPEL5, GSN, SMIM29, AHNAK, SELENOP, PRKCSH, KLF6, GABARAPL1, JUNB, PNRC1, HHAT, YPEL2, HOOK2, DHRS3, DDOST, BMF, RGS2,
IRS2, TIMP2, BCL6, FBXO32, TSC22D1, THBS1, DUSP6, ZFP36, DNPEP, GDF15, ARID5B, SQSTM1, KLF9, GRN, DPYSL2, RXRA, AURKB, ZFP36L1, CKB, HSPB1, EPAS1, JUND, CTSF, PINK1, MTCH1,
PBXIP1, ATOSA, HBP1, JUP, DDR2, GBP2, LGALS1, TRAF3, SLC38A1, NFKBIA, MLF2, MKNK2, CCND1, KLF2, MFGE8, TIMP3, TUBA1A, CEBPD, ID1, MRTFA, SESN3, FASN, GAS6, MAFB, H1-2,
FOXO3, ZFP36L2, FCGRT, TNS3, CD82, CD44, ABTB1, TNS1, TGFBI, SLC2A1, PTP4A3, PDPK1, CTSB, ST6GAL1, PKN1, CREBRF, CXXC5, SDC4, CST3, SERPINB8, SMAD3, IGFBP5, SULF2, KLF13, MARCKSL1,
NEURL1, ULK1, FLNB, COL5A1, CCN2, NRP1, INSIG1, COL1A1, MYLIP, GADD45B, CEBPB, CTSD, ANXA2, PLK2, TGFBR3, VIM, C1D, ZBTB20, IGFBP4, IGFBP3, MT2A, FOSL2, CRIP2, SLC7A5, IRF1,
ZMIZ1, FADS1, LGALS3BP, EHD1, GNPDA1, CELSR1, SLC43A2, COLEC11, GADD45A, PLPPR3, PRSS23, IFITM3, SIDT2, SMIM14, S100A6, UCP2, EPHX1, MYH9, ADGRG1, CCND2, TGFBR2, S100A4, TTYH3, PIK3R1, TCP11L2,
GLUL, RALGDS, ETS2, CYP1B1, FTH1, SERPINE2, CCN1, PIGU, PHLDA1, ENC1, LPIN1, PCDHB16, MYC, FKBP5, EFNB2, SOCS2, NFIX, PXMP2, GC, NOTCH1, FZD2, COQ8A, STAT2, SMARCA2, MGLL,
MAF, TM7SF2, SPARC, MXD1, NUAK1, LRP10, ATF3, KLF4, FSCN1, ZCCHC24, ALCAM, LONP1, ZFHX3, HDAC5, BCL2L1, CIRBP, PLPP3, NFIA, IER3, RABAC1, NREP, CAMK2N1, GADD45G, ITGB5, FSTL1,
HTRA1, PMEPA1, F2R, H1-0, MXI1, TINAGL1, NINJ1, CDK19, ACTA2, ATP2B4, TSPAN9, CSTB, BNIP3L, TPM1, ITM2B, MYCBP2, H2BC21, EMP1, ETS1, TRIB2, GATD3, EEIG1, CXCR4, S100A10, ARRDC3,
CD81, ANXA1, PPP1R15A, PBX1, TGM2, XBP1P1, IDH1, APOE, SUN2, LITAF, FANCA, ZMAT3, POLR1G, RRAS, TOB1, SORT1, LY6E, DYRK1B, DLEC1, MVP, ADM, CYFIP2, NUPR1, SLC27A1, NEDD9,
DUSP5, DAB2, ZNF467, LDHA, CAPN5, SLC40A1, ANGPTL4, STAT3, ACTB, PLXND1, CEBPA, LAMC1, KCTD12, ST3GAL5, LFNG, KDM5B, ARRDC4, VEGFA, SH3PXD2A, SLC25A21, GLRX, LGALS3, LMNA, APP
